Reduced tissue fructose-1,6-bisphosphatase activity
Homo sapiens, Human Phenotype Ontology gene annotations

Activity of fructose-1,6-bisphosphatase (EC 3.1.3.11) below the lower limit of normal. The activity can be measured in multiple tissues including liver and leukocytes.

Identifier: HP:0034995
Synonyms: Reduced hepatic fructose-1,6-bisphosphatase activity; Reduced leukocyte fructose-1,6-bisphosphatase activity
Parent terms: is a Abnormal tissue enzyme concentration or activity

Genes with this phenotype in their diseases (1):
- FBP1 (fructose-bisphosphatase 1): fructose-1,6-bisphosphatase deficiency (OMIM:229700, 1/1)
